Organism: Homo sapiens
Source: Rat Genome Database disease ontology annotations
Evidence codes: EXP inferred from experiment; IAGP association of genotype and phenotype

Genes annotated directly (7):
- SPOP (speckle type BTB/POZ protein): IAGP from ClinVar PMID:25741868
- NFIA (nuclear factor I A): IAGP from ClinVar
- FBXW4 (F-box and WD repeat domain containing 4): IAGP from ClinVar PMID:25741868
- TSC2 (TSC complex subunit 2): IAGP from ClinVar PMID:23514105
- PTPN11 (protein tyrosine phosphatase non-receptor type 11): IAGP from ClinVar PMID:11992261; IAGP from ClinVar PMID:15121796
- POMC (proopiomelanocortin): EXP from CTD PMID:1965992
- PUF60 (poly(U) binding splicing factor 60): IAGP from ClinVar PMID:18059478

Further genes annotated to more specific terms (242):
AARS2, ABCC9, ACACB, ACAD9, ACE2, ACTC1, ACTN2, ADGRL4, ADM, AGK, AGL, AGT, AHR, AKAP6, AKAP9, ALMS1, ALPK3, ANK2, ANKRD1, ASXL3, ATP5PO, ATPAF2, BAG3, BCL2, BECN1,
BRAF, CACNA1C, CACNA1D, CACNB2, CALM3, CALR3, CAPN2, CASP3, CASQ2, CASR, CAV1, CAV3, CC2D2A, CD36, CELSR3, CMA1, COA5, COA6, COL1A2, COL4A4, CORIN, COX15, CRYAB, CS, CSRP3,
CTF1, CTNNA3, CTNNB1, CTSL, CYP1A1, CYP1B1, CYP2E1, DES, DMD, DNMT1, DSC2, DSG2, DSP, DTNA, EDN1, ELAC2, EMD, ENPP1, EPHX2, ETFDH, F5, FADS2, FASN, FBXO32, FHL1,
FHOD3, FKRP, FLNC, FLNC-AS1, FNIP1, FRZB, FXN, GAA, GATA5, GJA5, GJB3, GJD2-DT, GLA, GTPBP3, HBB, HCN4, HESX1, HEY2, HFE, HMOX1, HSPB1, HSPD1, HTR2B, ICAM1, IDH2,
IGF1, IGF1R, IGHE, ILK, INS, IRF9, JPH2, JUP, KAT8, KCNE1, KCNH2, KCNJ2, KCNJ5, KCNQ1, KCNQ2, KLHL24, KLHL41, LAMA4, LAMP2, LDB3, LMNA, LOC114827850, LOC114827851, LOC126806421, LOC126806807,
LOC126861896, LOC126861897, LOC126861898, LOC129999660, LPL, LZTR1, MAP1LC3A, MAP2K2, MAP3K7, MHRT, MIB1, MIR208B, MIR451A, MMP1, MMP2, MMP9, MT-TH, MT-TI, MT-TK, MT-TL1, MTO1, MTPN, MYBPC3, MYBPHL, MYC,
MYH6, MYH7, MYH7B, MYL2, MYL3, MYL4, MYL7, MYL9, MYLK2, MYO6, MYOM1, MYOZ2, MYPN, NAA10, NAA15, NCF1, NDUFB11, NDUFS1, NDUFS2, NEBL, NEXN, NF1, NIPBL, NKX2-5, NME1,
NMNAT2, NPM1, NPPA, NPPB, NSD2, OBSCN, PCCB, PDLIM3, PEPD, PGAP3, PKD1, PKP2, PLA2G6, PLCB4, PLN, PMPCA, POLG, PRDM16, PRKAG2, RAF1, RASSF1, RBM20, RETN, RIT1, RNF123,
RPL36A-HNRNPH2, RYR2, SCN5A, SCNN1B, SCO2, SGCD, SHOC2, SLC19A2, SLC22A5, SLC25A4, SLC30A5, SLC9A1, SOS1, TAF10, TBCA, TBX1, TCAP, TGFB1, TIMP2, TMEM43, TMEM70, TMPO, TNNC1, TNNI3, TNNT2,
TP53, TPM1, TRAF6, TRIM63, TRMU, TRPM4, TTN, TTN-AS1, TTR, TUBB, TXNRD2, UCN, UQCRC1, VARS2, VCL, XIRP1, YY1

Disease: subvalvular aortic stenosis
An aortic valve stenosis that is characterized by a narrowing of the section of the heart under the aortic valve resulting in left ventricular outflow obstruction.
Identifier: DOID:5805
Synonyms: aortic subvalvular stenoses; subaortic stenosis
Parent terms: is a aortic valve stenosis
Child terms with annotated genes: hypertrophic cardiomyopathy (244); discrete subaortic stenosis (1)
